# Cenani-Lenz syndactyly syndrome

Organism: Xenopus tropicalis
Source: Alliance of Genome Resources disease annotations
Evidence codes: IEA electronic annotation

A dysostosis characterized by syndactyly, malformation of the forearm and lower limb bones, renal hypoplasia or aplasia and that has material basis in homozygous or compound heterozygous mutation in the LRP4 gene on chromosome 11p11.

Associated genes (1):
- lrp4 (LDL receptor related protein 4): implicated via orthology, IEA based on LRP4 (Hsa)

Identifier: DOID:0090015
Synonyms: Cenani-Lenz Syndactyly; Cenani syndactylism; CLSS; syndactyly, Cenani-Lenz type; Syndactyly type 7; syndactyly type VII
Parent terms: is a syndactyly; is a dysostosis; is a genetic disease
